Gene list: tonic smooth muscle contraction
Species: Homo sapiens
Database: Harmonizome dataset GO Biological Process Annotations 2023
Description: A process in which force is generated within tonic smooth muscle tissue, resulting in a change in muscle geometry. Force generation involves a chemo-mechanical energy conversion step that is carried out by the actin/myosin complex activity, which generates force through ATP hydrolysis. In the tonic smooth muscle, the muscle contraction occurs without an ordered sarcomeric structure. Tonic smooth muscle contraction occurs as a sustained continuous contraction. (Gene Ontology, GO_0014820)
Link: http://amigo.geneontology.org/amigo/term/GO_0014820
Set type: biological process
Association: gene-biological process associations from curated gene annotations
Measurement: association by literature curation

Genes (5):
- EDN1 (endothelin 1)
- EDN2 (endothelin 2)
- EDN3 (endothelin 3)
- MYLK (myosin light chain kinase)
- EDNRA (endothelin receptor type A)
